# SK-N-BE(2)

Organism: Homo sapiens
Source: Enrichr library DepMap WG CRISPR Screens Broad CellLines 2019
Set type: genes whose CRISPR knockout reduces the fitness of a cancer cell line
Resource: https://depmap.org/

Genes (234):
AHCYL1, ARF6, ASCL5, ASPM, ATE1, ATMIN, ATP5F1A, ATP5MG, ATP5PB, BCCIP, BLOC1S3, BRPF1, BTAF1, C6orf15, CBLN1, CCDC144NL, CD2BP2, CDS2, CENPP, CEP152, CEP55, CEP68, CHLSN, CIT, CLK2,
CLPS, CNBP, COA5, COA6, COQ5, COX10, COX11, COX14, COX18, COX19, COX4I1, COX6A1, CS, CTBP2, CTC1, DARS2, DAZAP1, DCAF4, DFFB, DHX30, DHX38, DNM1, DPH2, DPPA5, DROSHA,
EAF1, EED, EEF1E1, ELOVL1, ELP4, EML2-AS1, EP300, ESPN, FAAP20, FDX1, FOXL2, FOXRED1, FPGS, GAB2, GABPB1, GADD45GIP1, GATA3, GATB, GATC, GEMIN2, GJC1, GOLGA6L6, GPATCH3, GTF2H2, HEATR3,
HIF1AN, HROB, HSPA8, ICMT, IFNLR1, ISL1, KCNA10, KIF2C, KMT5A, KRT17, KRTAP10-9, KRTAP5-9, LAMTOR1, LARP1, LDB1, LDHB, LENG1, LINC02875, LSM10, LST1, LTB4R2, MAEA, MAP1LC3B, MAP2K7, MAST3,
MBD3, MED15, MED27, MED31, MEN1, MEX3A, MICB, MICOS13, MIMS1, MOK, MRM2, MRPL22, MRPL23, MRPL24, MRPL37, MRPL44, MRPL46, MRPL48, MRPL51, MRPS17, MRPS2, MRPS28, MT2A, MYCN, MYT1,
NDUFA10, NDUFA9, NDUFAF7, NDUFB2, NDUFB3, NDUFB7, NDUFB9, NDUFC1, NDUFC2, NDUFS1, NDUFS3, NDUFS8, NDUFV2, NPIPB6, NR0B2, NSD1, NSRP1, NSUN4, NTF3, NXT1, OGFR, OPA1, OR1E2, OSBP, OST4,
PCDHA4, PCGF3, PCM1, PCNT, PCSK9, PDCD6IP, PDCL, PEF1, POLG, PPP6R3, PRKCSH, PRP4K, PRPF39, PSMD9, PSMF1, PTMA, RAC3, RBFA, RBM15, RBM33, RBM4, REXO2, RNF123, RPIA, RPL13A,
RPL26L1, RPUSD4, SAP130, SCO1, SCRT1, SETD5, SGPP1, SHOC2, SKAP1, SLC16A5, SLC25A1, SLC25A19, SLC2A1, SLC30A9, SMARCA4, SMG8, SOS1, SOX10, SPDYE1, SSB, STN1, SUPT20H, SUZ12, TADA1, TADA2B,
TAF12, TAF6L, TBP, TEFM, TFAP2B, TMEM240, TP53I3, TPBGL, TREML2, TRIM49C, TRIM54, TRIT1, TRMT6, TRMT61A, TRNAU1AP, TRNP1, TUBD1, TWF1, UBE2C, UBE2J2, UBE2O, UCN, UQCC1, UQCC2, VPS54,
WBP1L, WDR48, WDR83OS, WDR86, WDTC1, XYLT2, YTHDF2, YWHAZ, ZFP36L2
